PMC6178360 F5
Homo sapiens, Enrichr library PFOCR Pathways 2023

Study: PMC6178360
Set type: genes read from a pathway figure of a published paper
Resource: https://pfocr.wikipathways.org/

Genes (17):
ABL1, ADCY3, ADCY9, AR, ATM, CREBBP, EIF2AK2, EP300, ERBB4, NCOA1, NCOR1, NCOR2, RARG, RBP3, SMARCA2, STAT3, STOM
